Organism: Mus musculus
Source: miEAA, GO Annotations indirect mature

microRNAs (19):
mmu-miR-467f, mmu-miR-136-5p, mmu-miR-378a-3p, mmu-miR-466a-3p, mmu-miR-181a-5p, mmu-miR-223-3p, mmu-miR-155-5p, mmu-miR-3964, mmu-miR-297b-3p, mmu-miR-425-5p, mmu-miR-541-5p, mmu-miR-340-5p, mmu-miR-149-5p, mmu-miR-17-5p, mmu-miR-467g, mmu-miR-466d-3p, mmu-miR-466e-3p, mmu-miR-669m-3p, mmu-miR-466n-3p

microRNA set: ERBB signaling pathway (GO:0038127)
